Organism: Homo sapiens
Source: Harmonizome dataset GeneRIF Biological Term Annotations
Set type: biological term
Association: gene-biological term associations from literature-supported statements describing functions of genes
Measurement: association by literature curation

Genes (95):
- MBL2 (mannose binding lectin 2)
- LEP (leptin)
- MIR145 (microRNA 145)
- TNFRSF13C (TNF receptor superfamily member 13C)
- BLK (BLK proto-oncogene, Src family tyrosine kinase)
- SELE (selectin E)
- FGF23 (fibroblast growth factor 23)
- ABHD16A (abhydrolase domain containing 16A, phospholipase)
- FOXP3 (forkhead box P3)
- SLC11A1 (solute carrier family 11 member 1)
- TNF (tumor necrosis factor)
- ORAI1 (ORAI calcium release-activated calcium modulator 1)
- HLA-B (major histocompatibility complex, class I, B)
- CCL2 (C-C motif chemokine ligand 2)
- ADM (adrenomedullin)
- CD84 (CD84 molecule)
- MIF (macrophage migration inhibitory factor)
- RETN (resistin)
- COL11A2 (collagen type XI alpha 2 chain)
- ITPKC (inositol-trisphosphate 3-kinase C)
- TPH2 (tryptophan hydroxylase 2)
- POSTN (periostin)
- NLRP1 (NLR family pyrin domain containing 1)
- TLR2 (toll like receptor 2)
- HLA-G (major histocompatibility complex, class I, G)
- NOD1 (nucleotide binding oligomerization domain containing 1)
- SERPINA12 (serpin family A member 12)
- CD40LG (CD40 ligand)
- PRRC2A (proline rich coiled-coil 2A)
- CCL3L1 (C-C motif chemokine ligand 3 like 1)
- CCL5 (C-C motif chemokine ligand 5)
- HLA-DRB1 (major histocompatibility complex, class II, DR beta 1)
- IL1B (interleukin 1 beta)
- S100A8 (S100 calcium binding protein A8)
- NOTCH4 (notch receptor 4)
- FCGR2A (Fc gamma receptor IIa)
- VEGFD (vascular endothelial growth factor D)
- ITPR3 (inositol 1,4,5-trisphosphate receptor type 3)
- KLRK1 (killer cell lectin like receptor K1)
- ITGA4 (integrin subunit alpha 4)
- NOS2 (nitric oxide synthase 2)
- HGF (hepatocyte growth factor)
- MMP13 (matrix metallopeptidase 13)
- RELA (RELA proto-oncogene, NF-kB subunit)
- ITLN1 (intelectin 1)
- PRF1 (perforin 1)
- ADIPOQ (adiponectin, C1Q and collagen domain containing)
- HLA-A (major histocompatibility complex, class I, A)
- ANGPT1 (angiopoietin 1)
- HLA-C (major histocompatibility complex, class I, C)
- TTR (transthyretin)
- BTNL2 (butyrophilin like 2)
- VEGFA (vascular endothelial growth factor A)
- MIR371A (microRNA 371a)
- TGFB1 (transforming growth factor beta 1)
- AGTR1 (angiotensin II receptor type 1)
- HMGB1 (high mobility group box 1)
- CASP3 (caspase 3)
- FLT1 (fms related receptor tyrosine kinase 1)
- FCGR2C (Fc gamma receptor IIc (gene/pseudogene))
- IL18 (interleukin 18)
- IL2RA (interleukin 2 receptor subunit alpha)
- IL4 (interleukin 4)
- CLEC5A (C-type lectin domain containing 5A)
- MMP7 (matrix metallopeptidase 7)
- MIR200C (microRNA 200c)
- CD40 (CD40 molecule)
- TLR4 (toll like receptor 4)
- FCGR3B (Fc gamma receptor IIIb)
- CD4 (CD4 molecule)
- KDR (kinase insert domain receptor)
- IL6 (interleukin 6)
- TGFBR2 (transforming growth factor beta receptor 2)
- ACE (angiotensin I converting enzyme)
- S100A12 (S100 calcium binding protein A12)
- CD14 (CD14 molecule)
- CCL17 (C-C motif chemokine ligand 17)
- TNFSF13 (TNF superfamily member 13)
- GZMB (granzyme B)
- CRP (C-reactive protein)
- BAG6 (BAG cochaperone 6)
- CLU (clusterin)
- NPPB (natriuretic peptide B)
- TIMP1 (TIMP metallopeptidase inhibitor 1)
- TNFRSF1A (TNF receptor superfamily member 1A)
- MMP11 (matrix metallopeptidase 11)
- MMP3 (matrix metallopeptidase 3)
- KCNN2 (potassium calcium-activated channel subfamily N member 2)
- HLA-E (major histocompatibility complex, class I, E)
- IL10 (interleukin 10)
- MMP9 (matrix metallopeptidase 9)
- CCR5 (C-C motif chemokine receptor 5)
- S100A9 (S100 calcium binding protein A9)
- FGB (fibrinogen beta chain)
- MMP1 (matrix metallopeptidase 1)

Gene set: kawasaki
